Organism: Homo sapiens
Source: Harmonizome dataset GeneRIF Biological Term Annotations
Set type: biological term
Association: gene-biological term associations from literature-supported statements describing functions of genes
Measurement: association by literature curation

Genes (20):
ABCA4, ARMS2, CEP290, CFH, CHM, EDN1, EYS, GRM6, GUCA1A, MYP13, NF1, NRL, OPA1, RHO, RP2, RPE65, RPGR, RS1, USH2A, VEGFA

Gene set: acuity
